# TG(15:0/20:4(8Z,11Z,14Z,17Z)/20:1(11Z))

Organism: Homo sapiens
Source: Harmonizome dataset HMDB Metabolites of Enzymes
Set type: metabolite
Association: protein-metabolite associations by manual literature curation
Measurement: association by literature curation

Genes (34):
- APOA1 (apolipoprotein A1)
- APOA4 (apolipoprotein A4)
- APOA5 (apolipoprotein A5)
- APOB (apolipoprotein B)
- APOC3 (apolipoprotein C3)
- APOE (apolipoprotein E)
- CD36 (CD36 molecule (CD36 blood group))
- CEL (carboxyl ester lipase)
- CES1 (carboxylesterase 1)
- CETP (cholesteryl ester transfer protein)
- CPT1A (carnitine palmitoyltransferase 1A)
- CPT1B (carnitine palmitoyltransferase 1B)
- CPT2 (carnitine palmitoyltransferase 2)
- DGAT1 (diacylglycerol O-acyltransferase 1)
- DGAT2 (diacylglycerol O-acyltransferase 2)
- LIPA (lipase A, lysosomal acid type)
- LIPC (lipase C, hepatic type)
- LIPE (lipase E, hormone sensitive type)
- LIPF (lipase F, gastric type)
- LIPG (lipase G, endothelial type)
- LPL (lipoprotein lipase)
- MGLL (monoglyceride lipase)
- MOGAT1 (monoacylglycerol O-acyltransferase 1)
- MOGAT2 (monoacylglycerol O-acyltransferase 2)
- MOGAT3 (monoacylglycerol O-acyltransferase 3)
- MTTP (microsomal triglyceride transfer protein)
- P4HB (prolyl 4-hydroxylase subunit beta)
- PLB1 (phospholipase B1)
- PNLIP (pancreatic lipase)
- PNLIPRP1 (pancreatic lipase related protein 1)
- PNLIPRP2 (pancreatic lipase related protein 2 (gene/pseudogene))
- PNPLA3 (patatin like domain 3, 1-acylglycerol-3-phosphate O-acyltransferase)
- PNPLA4 (patatin like domain 4, phospholipase and triacylglycerol lipase)
- SLC27A1 (solute carrier family 27 member 1)

Link: http://www.hmdb.ca/metabolites/HMDB43695
